Juvenile-Onset Dystonia
Rattus norvegicus, Rat Genome Database disease ontology annotations

Identifier: DOID:9006985
Synonyms: DEVELOPMENTAL MALFORMATIONS-DEAFNESS-DYSTONIA SYNDROME; DJO
Parent terms: is a dystonia
Evidence codes: ISO sequence orthology

Genes annotated directly (1):
- Actb (actin, beta): ISO from CTD; ISO from OMIM
